# Noncanonical Wnt signaling pathway

Organism: Homo sapiens
Source: Harmonizome dataset PID Pathways
Set type: pathway
Association: protein-pathway associations from curated pathways
Measurement: association by literature curation

The series of molecular signals initiated by binding of a Wnt protein to a frizzled family receptor on the surface of the target cell, followed by propagation of the signal via effectors other than beta-catenin. (Gene Ontology, GO_0035567)

Genes (32):
- RAC1 (Rac family small GTPase 1)
- FLNA (filamin A)
- PRKCZ (protein kinase C zeta)
- SETDB1 (SET domain bifurcated histone lysine methyltransferase 1)
- ROCK1 (Rho associated coiled-coil containing protein kinase 1)
- FZD6 (frizzled class receptor 6)
- ARRB2 (arrestin beta 2)
- WNT5A (Wnt family member 5A)
- MAPK8 (mitogen-activated protein kinase 8)
- DAAM1 (dishevelled associated activator of morphogenesis 1)
- PPARG (peroxisome proliferator activated receptor gamma)
- MAPK9 (mitogen-activated protein kinase 9)
- ROR2 (ROR family WNT receptor 2)
- CTHRC1 (collagen triple helix repeat containing 1)
- FZD2 (frizzled class receptor 2)
- YES1 (YES proto-oncogene 1, Src family tyrosine kinase)
- RHOA (ras homolog family member A)
- DVL1 (dishevelled segment polarity protein 1)
- NFATC2 (nuclear factor of activated T cells 2)
- CAMK2A (calcium/calmodulin dependent protein kinase II alpha)
- FZD7 (frizzled class receptor 7)
- NLK (nemo like kinase)
- DVL2 (dishevelled segment polarity protein 2)
- CDC42 (cell division cycle 42)
- TAB2 (TGF-beta activated kinase 1 (MAP3K7) binding protein 2)
- CHD7 (chromodomain helicase DNA binding protein 7)
- TAB1 (TGF-beta activated kinase 1 (MAP3K7) binding protein 1)
- MAP3K7 (mitogen-activated protein kinase kinase kinase 7)
- CSNK1A1 (casein kinase 1 alpha 1)
- DVL3 (dishevelled segment polarity protein 3)
- MAPK10 (mitogen-activated protein kinase 10)
- FZD5 (frizzled class receptor 5)

Link: http://public.ndexbio.org/#/network/7ff5fe76-6194-11e5-8ac5-06603eb7f303
